Organism: Mus musculus
Source: miEAA, miRTarBase mature

microRNAs (11):
- mmu-miR-1195
- mmu-miR-1199-5p
- mmu-miR-298-5p
- mmu-miR-3075-5p
- mmu-miR-3089-5p
- mmu-miR-344-3p
- mmu-miR-344c-3p
- mmu-miR-539-5p
- mmu-miR-665-3p
- mmu-miR-709
- mmu-miR-804

microRNA set: Rrp1b
